L-tyrosine biosynthetic process
Canis lupus familiaris, Gene Ontology annotations

The chemical reactions and pathways resulting in the formation of tyrosine, an aromatic amino acid, 2-amino-3-(4-hydroxyphenyl)propanoic acid.

Identifier: GO:0006571
Synonyms: tyrosine anabolism; tyrosine biosynthesis; tyrosine formation; tyrosine synthesis
Parent terms: is a aromatic amino acid biosynthetic process; is a erythrose 4-phosphate/phosphoenolpyruvate family amino acid biosynthetic process
Aspect: biological process
Evidence codes: IEA electronic annotation

Genes annotated directly (2):
- PAH (phenylalanine hydroxylase): involved in, IEA
- PCBD1 (pterin-4 alpha-carbinolamine dehydratase 1): involved in, IEA
